Disease: limb-girdle muscular dystrophy
Species: Drosophila melanogaster
Database: Alliance of Genome Resources disease annotations
Description: A muscular dystrophy that is characterized by weakening of the muscles of the hip and shoulders which comprise the limb girdle muscles.
Identifier: DOID:11724
Synonyms: Erb's muscular dystrophy; Leyden-Mbius muscular dystrophy; limb-girdle muscular dystrophies; Limb-Girdle Syndrome; myopathic limb-girdle syndrome
Parent terms: is a muscular dystrophy
Child terms with annotated genes: inclusion body myopathy with Paget disease of bone and frontotemporal dementia (9); congenital muscular dystrophy with cataracts and intellectual disability (2); diaphyseal medullary stenosis with malignant fibrous histiocytoma (2); autosomal dominant limb-girdle muscular dystrophy (13); autosomal recessive limb-girdle muscular dystrophy (26)
Evidence codes: IEA electronic annotation

Associated genes (6):
- Trxr2 (Thioredoxin reductase 2): implicated via orthology, IEA based on GLR1 (Sce)
- CG15651 (uncharacterized protein): implicated via orthology, IEA based on FKRP (Hsa)
- CG11710 (uncharacterized protein): implicated via orthology, IEA based on TRIP4 (Hsa)
- mfr (misfire): implicated via orthology, IEA based on fer-1 (Cel), myof (Dre)
- Scgdelta (Sarcoglycan delta): implicated via orthology, IEA based on Sgcg (Mmu)
- Trxr1 (Thioredoxin reductase 1): implicated via orthology, IEA based on GLR1 (Sce)

Further genes annotated to more specific terms (44):
AnxB11 bt bves CalpA CalpB CG2887 CG31115 CG31139 CG5001 CG6805 CG6938 CG9784 Dg DnaJ-1 Gmppb gry Hmgcr Hr96 Hrb87F Hrb98DE Lam LamC mrj msi Mtap
Rbp6 Rpt6 Rpt6R rt rumi Scgalpha Scgbeta Ser sls Snup sqd stck TER94 tn Tnpo-SR TORIP tw wb Zasp52
